microRNA set: CD248
Species: Homo sapiens
Database: miEAA, miRTarBase mature

microRNAs (7):
- hsa-miR-2113
- hsa-miR-27b-5p
- hsa-miR-758-3p
- hsa-miR-6509-3p
- hsa-miR-5010-3p
- hsa-miR-26b-5p
- hsa-miR-4436b-5p
